# myoblast fusion involved in skeletal muscle regeneration

Organism: Mus musculus
Source: Gene Ontology annotations
Aspect: biological process
Evidence codes: IEA electronic annotation; IMP mutant phenotype; ISO sequence orthology; ISS sequence or structural similarity

A process in which non-proliferating myoblasts, after migrating to the site of injury, fuse into existing damaged fibers or fuse to myotubes to form new fibers, as part of the process of skeletal muscle regeneration. A myoblast is a mononucleate cell type that, by fusion with other myoblasts, gives rise to the myotubes that eventually develop into skeletal muscle fibers.

Genes annotated directly (6):
- Cd81 (CD81 antigen): involved in, IMP PMID:23575678
- Cd9 (CD9 antigen): involved in, IMP PMID:23575678
- Mymk (myomaker, myoblast fusion factor): acts upstream of or within, IMP PMID:25085416
- Mymx (myomixer, myoblast fusion factor): involved in, IMP PMID:29581287; ISS; IEA; ISO
- Ptgfrn (prostaglandin F2 receptor negative regulator): involved in, IMP PMID:23575678
- Synb (syncytin b): acts upstream of or within, IMP (occurs in male organism) PMID:27589388

Identifier: GO:0014905
Parent terms: is a myoblast fusion; part of myotube differentiation involved in skeletal muscle regeneration
